Organism: Rattus norvegicus
Source: miEAA, miRWalk GO mature

microRNAs (2):
rno-miR-146a-5p, rno-miR-29a-3p

microRNA set: GO0048859 formation of anatomical boundary
